# hydrogen peroxide metabolic process

Organism: Homo sapiens
Source: Harmonizome dataset GO Biological Process Annotations 2025
Set type: biological process
Association: gene-biological process associations from curated gene annotations
Measurement: association by literature curation

The chemical reactions and pathways involving hydrogen peroxide (H2O2), a potentially harmful byproduct of aerobic cellular respiration which can cause damage to DNA. (Gene Ontology, GO_0042743)

Genes (29):
ACOX1, APOA4, CYBA, DUOX1, DUOX2, GLYAT, GPX1, GPX3, HBA1, HBB, HBD, HBE1, HBG1, HBG2, HBQ1, HBZ, LRP5, MAOB, MPO, NOX1, PARK7, PRDX1, PRDX2, PRDX3, PRDX4,
PRDX5, PXDN, PXDNL, SOD1

Link: http://amigo.geneontology.org/amigo/term/GO:0042743
